Set: phlpp2
Organism: Homo sapiens
Source: Harmonizome dataset GeneRIF Biological Term Annotations
Set type: biological term
Association: gene-biological term associations from literature-supported statements describing functions of genes
Measurement: association by literature curation
PH domain and leucine rich repeat protein phosphatase 2.  (NCBI Entrez Gene Database, 23035)

Genes (14):
- ABL1 (ABL proto-oncogene 1, non-receptor tyrosine kinase)
- AKT1 (AKT serine/threonine kinase 1)
- AKT2 (AKT serine/threonine kinase 2)
- AKT3 (AKT serine/threonine kinase 3)
- BCR (BCR activator of RhoGEF and GTPase)
- DGKD (diacylglycerol kinase delta)
- IKBKB (inhibitor of nuclear factor kappa B kinase subunit beta)
- MIR141 (microRNA 141)
- MIR224 (microRNA 224)
- NFKB1 (nuclear factor kappa B subunit 1)
- PHLPP1 (PH domain and leucine rich repeat protein phosphatase 1)
- PHLPP2 (PH domain and leucine rich repeat protein phosphatase 2)
- PRKCA (protein kinase C alpha)
- RPS6KB1 (ribosomal protein S6 kinase B1)
